# Hyperhidrosis Palmaris Et Plantaris

Organism: Homo sapiens
Source: Harmonizome dataset DisGeNET Gene-Disease Associations
Set type: disease
Association: gene-disease associations curated from genetic association studies
Measurement: genetic association by data aggregation from genome-wide association and other genetic association studies

Genes (10):
- COL17A1 (collagen type XVII alpha 1 chain)
- KRT17 (keratin 17)
- WNT10A (Wnt family member 10A)
- CTSB (cathepsin B)
- PLAA (phospholipase A2 activating protein)
- SERPINB7 (serpin family B member 7)
- TRPV3 (transient receptor potential cation channel subfamily V member 3)
- PERP (p53 apoptosis effector related to PMP22)
- RSPO1 (R-spondin 1)
- MBTPS2 (membrane bound transcription factor peptidase, site 2)

Link: https://www.disgenet.org/browser/0/1/0/C1274743
